Organism: Danio rerio
Source: FishEnrichr library GO Biological Process 2018
Set type: genes annotated to a Gene Ontology biological process

Genes (9):
celf1, efnb1, epas1b, ephb3b, leg1, ptger2a, ptger4a, ptgs1, ptgs2a

Set: embryonic liver development (GO:1990402)
